Curated Gene Ontology annotations of one organism
Evidence codes: IDA direct assay

negative regulation of translation (biological process, GO:0017148)
- P83245 (Ribosome-inactivating protein pleuturegin): involved in, IDA PMID:11676502

rRNA N-glycosylase activity (molecular function, GO:0030598)
- P83245: enables, IDA PMID:11676502

Organism: Pleurotus tuber-regium
